Organism: Gallus gallus
Source: Gene Ontology annotations
Aspect: cellular component
Evidence codes: IBA biological aspect of ancestor; IEA electronic annotation

Genes annotated directly (2):
- MYBBP1A (MYB binding protein 1a): part of, IEA
- SNUPN (snurportin 1): part of, IEA

Genes annotated directly: part of, IBA; IEA (6):
- KPNA7 (karyopherin subunit alpha 7)
- KPNA1 (karyopherin subunit alpha 1)
- KPNA2 (karyopherin subunit alpha 2)
- KPNA3 (karyopherin subunit alpha 3)
- KPNA4 (karyopherin subunit alpha 4)
- KPNA6 (karyopherin subunit alpha 6)

GO term: NLS-dependent protein nuclear import complex
A dimer consisting of an alpha and a beta-subunit that imports proteins with an NLS into the nucleus through a nuclear pore.
Identifier: GO:0042564
Parent terms: is a nucleocytoplasmic transport complex
